mmu-miR-883b-5p
Mus musculus, RegNetwork

Targets (282):
1700037C18Rik, 4921509C19Rik, 4930550C14Rik, 4930562F07Rik, Abhd1, Abhd2, Abl1, Ablim1, Acad9, Acsl6, Actr8, Acvr1b, Acy3, Adamts17, Alg5, Aloxe3, Ankmy2, Anxa3, Arhgap9, Arl6ip5, Asb1, Asxl2, Atl2, Atp2b1, Aym1,
Azi2, B3gnt2, B4galt6, Bach2, Bag5, BC049635, Bcat2, Bcl10, Bhlhb9, Bptf, Brk1, Btf3, Btg1, C1ql3, C2cd5, C330024D21Rik, Ca11, Cacna2d1, Camta1, Casp7, Cavin4, Ccl22, Ccnt2, Cct3, Cdh10,
Cdk13, Cdkn1a, Cdkn1c, Cdkn2c, Cep120, Cep152, Cgn, Chtop, Cltc, Coa4, Cobl, Cpne8, Crb1, Cryzl1, Csmd3, Cstf3, Cul4b, Cxcl17, Cxcr3, Cxcr4, Ddx27, Def6, Dlg1, Dmac1, Dnah9,
Dnajc5b, Dnajc7, Dsg1b, Dtna, Egfl8, Eif3l, Elapor1, Ell2, Eloc, Emx1, Epb41, Ergic1, Exoc1, Fam131b, Fastkd3, Fbxo38, Fbxo39, Fgfbp1, Fkbp8, Flcn, Fn1, Foxc2, Frmd4a, Frrs1l, Gabarapl2,
Gbx2, Gcsam, Glipr2, Glycam1, Gm10419, Gm773, Gnas, Gng11, Got1, Gpatch1, Gprasp1, Grk6, Grm3, Gsap, Gstcd, Gyg1, Hace1, Hcrtr1, Hmgb3, Hoxa10, Hprt1, Hsd11b2, Hsd3b1, Hspa12a, Hspa1l,
Ift43, Ift81, Ikzf4, Il15ra, Il17f, Insc, Ipo9, Isx, Itgav, Kat14, Kdm5b, Klf12, Klhl6, Klhl7, Klrk1, Kmt2b, Kmt5b, Lair1, Lax1, Lbp, Lman1l, Lnpk, Lrrn2, Ltf, Lypd3,
Lyzl1, M6pr, Maml2, Mark2, Mark3, Med8, Mettl9, Mia2, Mrps23, Mtmr11, Myadm, Myl12a, Myo18a, Ncor1, Ndn, Necab3, Nelfe, Nfat5, Nfix, Nts, Nxpe3, Nxph1, Oat, P2ry2, Paip2,
Pard6a, Pbdc1, Pcbp1, Pcgf5, Pdgfd, Perp, Phactr2, Phldb2, Pik3cg, Pkp4, Plekha5, Pmfbp1, Poldip2, Polr1b, Pon1, Ppig, Ppp1r1c, Ppwd1, Prb1b, Prkca, Prl, Prmt2, Prpf4b, Prr13, Prtg,
Psip1, Psmd14, Ptprr, Pvalb, Pwwp2a, R3hdm1, Rab38, Rfx1, Ripor2, Rnf20, Rph3a, Rrm1, Rspo2, Rspry1, Rtn3, Rusc2, Scamp1, Scn8a, Sdc2, Sertad4b, Sh3gl3, Sidt2, Slc10a4, Slc17a7, Slc1a2,
Slc25a12, Slc36a1, Slc6a4, Slc9a6, Slf1, Smad2, Smim33, Sostdc1, Sp140l2, Spdl1, Spp1, Sprr2f, Sprr2j-ps, Srsf4, Stap1, Stfa1, Stk24, Strc, Strn3, Stum, Stxbp5, Suclg1, Svbp, Svil, Sync,
Syt16, Tbk1, Tfap4, Tgfbi, Thap11, Tm9sf2, Tmco5a, Tmed9, Tmem101, Tmem223, Tmem35a, Tmem9b, Tnks2, Tpd52, Trp63, Trrap, Tsen15, Tspyl2, Ttll4, Txndc11, Txnrd1, Ugdh, Uhrf2, Usp19, Vma12,
Vwa8, Wasf3, Wdr45b, Yipf5, Zfp513, Zfp704, Zmym6
